Organism: Homo sapiens
Source: KEA3, GTEx.coexp library
Content: genes co-expressed with the kinase across GTEx samples

Co-expressed genes (300):
ADM2, AGAP5, AHCY, ALG2, ALG5, AMY2A, AMY2B, ANAPC5, ANGEL1, ANKRD62, ANXA4, APPL1, AQP12A, AQP12B, AQP8, ARFGAP3, ARHGEF38, ARPIN, ARSL, ASCL5, ATXN7, AUP1, BACE1, BCAT1, BET1L,
BHLHA15, BICDL2, BNIP3, C19orf48P, C2CD4B, CATSPERB, CCDC198, CCNO, CDK5RAP3, CDRT15P3, CEL, CELA2A, CELA2B, CELA3A, CELA3B, CELP, CERS4, CFTR, CFTR-AS1, CHST4, CHTOP, CLDN10, CLDN10-AS1, CLPS, CLPSL2,
COMTD1, CPA1, CPA2, CPB1, CTRB1, CTRB2, CTRC, CTRL, CUZD1, CXXC1, DALRD3, DAP, DCDC2, DENND4A, DHRS12, DMBT1L1, DNMT3B, DPH7, EEF1AKMT3, EEF1B2, EEF1D, EGF, EIF2AK3, EIF4EBP1, ENKD1,
EPB41L4B, ERICH5, ERN1, ERO1B, ERP27, FAAH2, FAM174B, FAM24B, FAM3B, FAM87A, FBXL8, FBXW12, FFAR1, FIRRE, FKBP11, FKBP9P1, FLRT2, FREM2, FSCN2, G6PC2, GAS5, GATM, GCG, GGA2, GLP1R,
GMNN, GNMT, GOLGA8B, GP2, GPHA2, GPR119, GPR150, GRB10, GRPR, GTF2E2, GUCA1C, GVQW3, HERPUD1, HM13, HOMER2, HSD17B8, HTT, IAPP, IFITM5, IFRD1, IFT20, IL22RA1, IL32, ILDR1, IMPA2,
IMPDH2, INS, INSR, INTS10, IQCB1, ITSN2, KCNK16, KIF12, KIRREL2, KLK1, LARGE2, LARP1, LCOR, LGALS2, LGR4, LHFPL5, LINC00339, LINC00671, LINC01143, LINC01237, LINC01238, LINC01829, LINC01836, LINC01942, LINC02347,
LINC02532, LMF2, LNX2, MAP3K21, MIR217, MKNK1, MNX1, MNX1-AS1, MNX1-AS2, MOB3C, MPV17L, MYO5C, N4BP2, NAA16, NEURL3, NLE1, NMRK1, NOB1, NPHS1, NR5A2, ODR4, OFD1, ONECUT1, OR10G4, OR4D5,
OR6M1, OR6T1, OR8D4, PABPC1L, PABPC4, PCMTD1, PDCD4, PDIA2, PDX1, PELI2, PEX6, PGGHG, PIKFYVE, PKHD1, PLA2G1B, PLEKHH3, PLPP5, PLXNA2, PNLIP, PNLIPRP1, POLR1D, PPP2R2D, PPY2P, PRDX4, PRSS1,
PRSS16, PRSS3, PSEN2, PSMD6, PTF1A, PYCR1, QTRT1, RASEF, RBPJL, REG1A, REG1B, REG3G, RETREG3, RFC1, RHOXF1P1, RNF186, RNF212, RNF214, RPH3AL, RRBP1, SCTR, SEC61B, SECISBP2, SEL1L, SERP1,
SERPINI2, SH3YL1, SHC2, SHISAL2B, SIDT2, SLC16A12, SLC25A45, SLC30A2, SLC30A8, SLC33A1, SLC38A10, SLC38A5, SLC39A5, SLC43A1, SLC4A4, SMPDL3B, SND1, SNHG7, SNHG8, SPAG4, SPATA13, SPINK1, SPSB4, SRPRA, SRPRB,
SSR2, ST6GALNAC4, SUCO, SYCN, SYVN1, TAF1D, TAS2R41, TBC1D30, TC2N, TDH, TECPR1, TEX11, TGIF2, TIFA, TIMCC, TM7SF3, TMED11P, TMED6, TMEM125, TMEM39A, TMEM51, TMEM51-AS1, TMEM52, TMEM97, TPRN,
TPST2, TRABD, TRHDE, TRPV6, TSNARE1, TTC17, UBA5, UBE2R2-AS1, UBXN4, VAV2, WDFY2, WDR13, WDR91, XBP1, XKR6, XPNPEP1, ZNF202, ZNF33B, ZNF496, ZNF503-AS1, ZNF706, ZNF710, ZNF782, ZNF98, ZSCAN2

Kinase: KSR1 (kinase suppressor of ras 1)
